Gene list: PMC10867724__F4
Species: Homo sapiens
Database: Harmonizome dataset PFOCR Pathway Figure Associations 2024
Description: Demonstration of the TNF signaling pathway and the target to be tested (Pathway Figure Optical Character Recognition, )
Study: PMC10867724
Link: https://pfocr.wikipathways.org/figures/PMC10867724__F4.html
Set type: pathway
Association: protein-pathway associations extracted from figures in published literature
Measurement: association by literature curation

Genes (13):
NOD2 TNF CSE1L NEB CASP3 CYLD ITCH JUN TRAF2 SELE TRADD MLKL FADD
